autosomal recessive spinocerebellar ataxia 21
Xenopus laevis, Alliance of Genome Resources disease annotations

An autosomal recessive cerebellar ataxia that has material basis in homozygous or compound heterozygous mutation in the SCYL1 gene on chromosome 11q13.

Identifier: DOID:0111155
Synonyms: acute infantile liver failure-cerebellar ataxia-peripheral sensory motor neuropathy syndrome; autosomal recessive spinocerebellar ataxia 21 with hepatopathy; CALFAN SYNDROME; SCAR21; SCYL1-RELATED CONDITION
Parent terms: is a autosomal recessive cerebellar ataxia
Evidence codes: IEA electronic annotation

Associated genes (1):
- scyl1.L (SCY1-like, kinase-like 1 L homeolog): implicated via orthology, IEA based on SCYL1 (Hsa)
